microRNA set: LHFPL2
Species: Homo sapiens
Database: miEAA, NPInter mature

microRNAs (46):
- hsa-miR-3126-3p
- hsa-miR-106b-3p
- hsa-miR-493-3p
- hsa-miR-3163
- hsa-miR-92a-1-5p
- hsa-miR-302b-3p
- hsa-miR-32-3p
- hsa-miR-520b-3p
- hsa-miR-3192-5p
- hsa-miR-20b-3p
- hsa-miR-939-5p
- hsa-miR-3180-3p
- hsa-miR-29b-1-5p
- hsa-miR-373-3p
- hsa-miR-122-3p
- hsa-miR-17-3p
- hsa-miR-106a-3p
- hsa-miR-520a-3p
- hsa-miR-20a-3p
- hsa-miR-302c-3p
- hsa-miR-372-3p
- hsa-miR-374a-3p
- hsa-miR-519d-3p
- hsa-miR-3146
- hsa-miR-302d-3p
- hsa-miR-299-3p
- hsa-miR-1206
- hsa-miR-302e
- hsa-miR-186-3p
- hsa-miR-363-3p
- hsa-miR-3156-5p
- hsa-miR-149-3p
- hsa-miR-3150a-3p
- hsa-miR-551b-3p
- hsa-miR-302a-3p
- hsa-miR-93-3p
- hsa-miR-127-3p
- hsa-miR-520c-3p
- hsa-miR-873-5p
- hsa-miR-526b-3p
- hsa-miR-520d-3p
- hsa-miR-520e-3p
- hsa-miR-96-3p
- hsa-miR-433-3p
- hsa-miR-2116-3p
- hsa-miR-628-3p
